Pterygium
Homo sapiens, Harmonizome dataset DISEASES Text-mining Gene-Disease Association Evidence Scores 2025

A fleshy mass of thickened conjunctiva that grows over part of the cornea usually from the inner side of the eyeball and causes a disturbance of vision. (BRENDA Tissue and Enzyme Source Ontology, BTO_0005180)

Set type: disease
Association: gene-disease associations from automated text-mining of biomedical literature
Measurement: association by text-mining

Genes (116):
- CHRNG (cholinergic receptor nicotinic gamma subunit)
- CHRND (cholinergic receptor nicotinic delta subunit)
- IRF6 (interferon regulatory factor 6)
- MYH3 (myosin heavy chain 3)
- RAPSN (receptor associated protein of the synapse)
- CHRNA1 (cholinergic receptor nicotinic alpha 1 subunit)
- RIPK4 (receptor interacting serine/threonine kinase 4)
- ECEL1 (endothelin converting enzyme like 1)
- FKBP10 (FKBP prolyl isomerase 10)
- DOK7 (docking protein 7)
- TPM2 (tropomyosin 2)
- PLOD2 (procollagen-lysine,2-oxoglutarate 5-dioxygenase 2)
- TNNI2 (troponin I2, fast skeletal type)
- CHRNB1 (cholinergic receptor nicotinic beta 1 subunit)
- TNNT3 (troponin T3, fast skeletal type)
- UPK3BL1 (uroplakin 3B like 1)
- MYH8 (myosin heavy chain 8)
- LOXL1 (lysyl oxidase like 1)
- PIEZO2 (piezo type mechanosensitive ion channel component 2)
- IPO13 (importin 13)
- GSTM5 (glutathione S-transferase mu 5)
- KLHL40 (kelch like family member 40)
- TP53 (tumor protein p53)
- IFNA2 (interferon alpha 2)
- ECI2 (enoyl-CoA delta isomerase 2)
- CCDC134 (coiled-coil domain containing 134)
- TDRD10 (tudor domain containing 10)
- ZNF254 (zinc finger protein 254)
- FBN2 (fibrillin 2)
- CLMN (calmin)
- ERCC2 (ERCC excision repair 2, TFIIH core complex helicase subunit)
- FBXO42 (F-box protein 42)
- RIPPLY2 (ripply transcriptional repressor 2)
- OLFML2A (olfactomedin like 2A)
- TIMM22 (translocase of inner mitochondrial membrane 22)
- RYR1 (ryanodine receptor 1)
- KRT83 (keratin 83)
- DOP1B (DOP1 leucine zipper like protein B)
- CRYAA (crystallin alpha A)
- GMPPB (GDP-mannose pyrophosphorylase B)
- CHRNE (cholinergic receptor nicotinic epsilon subunit)
- PCDHA10 (protocadherin alpha 10)
- SHOC2 (SHOC2 leucine rich repeat scaffold protein)
- ACTC1 (actin alpha cardiac muscle 1)
- MMP9 (matrix metallopeptidase 9)
- CNTN1 (contactin 1)
- CCIN (calicin)
- PLOD1 (procollagen-lysine,2-oxoglutarate 5-dioxygenase 1)
- SOS1 (SOS Ras/Rac guanine nucleotide exchange factor 1)
- ELN (elastin)
- TGFB1 (transforming growth factor beta 1)
- CRYGS (crystallin gamma S)
- SULT1C2 (sulfotransferase family 1C member 2)
- XPA (XPA, DNA damage recognition and repair factor)
- ERCC3 (ERCC excision repair 3, TFIIH core complex helicase subunit)
- IL17RC (interleukin 17 receptor C)
- TMBIM6 (transmembrane BAX inhibitor motif containing 6)
- ZDHHC14 (zDHHC palmitoyltransferase 14)
- SSH1 (slingshot protein phosphatase 1)
- IFITM5 (interferon induced transmembrane protein 5)
- LZTR1 (leucine zipper like post translational regulator 1)
- MTIF3 (mitochondrial translational initiation factor 3)
- TMEM70 (transmembrane protein 70)
- IFNA16 (interferon alpha 16)
- IFNA10 (interferon alpha 10)
- IFNA21 (interferon alpha 21)
- IFNA14 (interferon alpha 14)
- IFNA7 (interferon alpha 7)
- IFNA6 (interferon alpha 6)
- IFNA8 (interferon alpha 8)
- TMPRSS2 (transmembrane serine protease 2)
- IFNA5 (interferon alpha 5)
- IFNA13 (interferon alpha 13)
- ZNF469 (zinc finger protein 469)
- GDPD5 (glycerophosphodiester phosphodiesterase domain containing 5)
- IFNA4 (interferon alpha 4)
- VPS53 (VPS53 subunit of GARP complex)
- MESP2 (mesoderm posterior bHLH transcription factor 2)
- GEMIN4 (gem nuclear organelle associated protein 4)
- FGD1 (FYVE, RhoGEF and PH domain containing 1)
- KCNE4 (potassium voltage-gated channel subfamily E regulatory subunit 4)
- ZDHHC4 (zDHHC palmitoyltransferase 4)
- RBM14-RBM4 (RBM14-RBM4 readthrough)
- NEB (nebulin)
- IFNA17 (interferon alpha 17)
- RRAS2 (RAS related 2)
- GAN (gigaxonin)
- COL1A1 (collagen type I alpha 1 chain)
- COL1A2 (collagen type I alpha 2 chain)
- DMRT2 (doublesex and mab-3 related transcription factor 2)
- SNRPB (small nuclear ribonucleoprotein polypeptides B and B1)
- MTERF1 (mitochondrial transcription termination factor 1)
- KRT15 (keratin 15)
- COLQ (collagen like tail subunit of asymmetric acetylcholinesterase)
- RPH3AL (rabphilin 3A like (without C2 domains))
- TMEM38B (transmembrane protein 38B)
- MMP1 (matrix metallopeptidase 1)
- AK9 (adenylate kinase 9)
- TFAP2A (transcription factor AP-2 alpha)
- CRTAP (cartilage associated protein)
- SLC18A3 (solute carrier family 18 member A3)
- SPECC1L (sperm antigen with calponin homology and coiled-coil domains 1 like)
- STAC3 (SH3 and cysteine rich domain 3)
- ADAMTS15 (ADAM metallopeptidase with thrombospondin type 1 motif 15)
- TGM2 (transglutaminase 2)
- PRSS23 (serine protease 23)
- PIGY (phosphatidylinositol glycan anchor biosynthesis class Y)
- KANK4 (KN motif and ankyrin repeat domains 4)
- MAP2K2 (mitogen-activated protein kinase kinase 2)
- MMP3 (matrix metallopeptidase 3)
- SAMSN1 (SAM domain, SH3 domain and nuclear localization signals 1)
- RBM14 (RNA binding motif protein 14)
- KPNB1 (karyopherin subunit beta 1)
- PAX6 (paired box 6)
- IL1B (interleukin 1 beta)
- H2AJ (H2A.J histone)
